mmu-miR-693-5p
Mus musculus, RegNetwork

Targets (415):
Acad9, Acap2, Acd, Acot11, Acsbg1, Actb, Adamts20, Adap1, Adissp, AF529169, Aff4, AI413582, AI836003, Aldh5a1, Alg8, Ankrd52, Anxa4, Ap1s1, Apc, Apobr, Ar, Arl6ip1, Arpp21, Arrb1, Atl2,
Atn1, Atxn2, Atxn7l1, Atxn7l3, Avil, AW554918, B2m, Bahd1, Baiap2, Bcl2, Bcl2l2, Bhlhe22, Bhlhe40, Bloc1s2, Bpifa3, Braf, Brs3, Btf3l4, Bud13, C87414, Cadm3, Cadps, Calcr, Calm2, Camk2a,
Camkv, Camta1, Casz1, Ccdc9b, Ccl19, Cct4, Cd200r3, Cdc14b, Cebpe, Celf1, Celf2, Cep128, Cep350, Cfap157, Cimap1b, Clmn, Cnga3, Cnot2, Cog2, Col1a2, Col24a1, Cox14, Cpeb2, Cryba4, Csnk1g1,
Csrp1, Ctla2b, Ctnnbip1, Cygb, Cyrib, D5Ertd579e, D630008O14Rik, Dab2ip, Dach1, Dapk2, Dcaf10, Ddc, Dennd2b, Dlgap3, Dlx1, Dnah6, Dnajc5g, Dnajc8, Dner, Dock3, Dolpp1, Dpysl5, Efr3b, Egln2, Eif4a2,
Eif4e, Eif6, Elac1, Endod1, Enox2, Epc2, Epn2, Ero1a, Extl3, Eya3, Ezh1, Fam117a, Fam135a, Fam53c, Fbln1, Fbxo38, Fcrl2, Fgf13, Fkbp5, Fndc7, Fnip2, Foxd4, Foxp2, Frat2, Frem1,
Fry, Fzd10, Fzd5, G3bp1, Gan, Gap43, Gata2, Gfpt1, Gfpt2, Gjc1, Glcci1, Gm904, Gna13, Gpr137, Gpr174, Gprc5c, Grk5, H2az1, Heph, Hnrnpa0, Hopx, Hoxd10, Hpgd, Hsd17b8, Hsd3b5,
Icam2, Il17rd, Ilf3, Inava, Ip6k1, Irf2bp1, Irs4, Itih5, Kcna1, Kcnh2, Khnyn, Kif16b, Kif1b, Kif21a, Kmt2a, Kmt2b, Kpna2, Lcorl, Ldb1, Lin28b, Lingo1, Lrch4, Lrig2, Ltbp3, Luc7l,
Luc7l3, Luzp1, Ly6f, Mad2l2, Maf1, Mag, Magee1, Map3k11, Mapk7, Mapt, Mat2b, Mbd1, Mbd2, Mcoln3, Mecom, Mef2c, Melk, Mmp10, Mob3c, Msantd3, Msi2, Mtfp1, Mtpn, Mturn, Myrf,
Naca, Nampt, Nap1l2, Nat6, Ncoa2, Nek5, Nf2, Nhsl1, Nlrp4a, Nol4l, Npepps, Nppc, Nr2c2, Nr2c2ap, Nrbp1, Nrep, Nrgn, Nsf, Nsg2, Nsun4, Ntaq1, Nucks1, Nudt7, Odf4, Ola1,
Osm, P2rx5, P4ha2, Pacsin2, Pak1, Papola, Pbrm1, Pcdh8, Pcgf1, Pcnx1, Pde4b, Pdik1l, Phc1, Phf7, Pisd-ps3, Pithd1, Pld3, Pnisr, Polr1d, Polr2g, Ppfia2, Ppfia3, Ppip5k1, Ppp2r2a, Ppp2r5c,
Ppp2r5d, Ppp3cb, Ppt2, Pramel52-ps, Prmt8, Prpsap2, Prss16, Prss36, Psg18, Psg25, Psmd10, Ptafr, Ptbp2, Ptpn9, Ptprj, Ptpru, Rab1, Rab15, Rab1b, Rab43, Rad23b, Rad54l2, Ralgapb, Rb1cc1, Rbfox2,
Rbm27, Rbm42, Rbpj, Rhbdl3, Rhobtb2, Rnf144a, Rnf150, Rnf38, Rorb, Rsbn1, Rtkn, Rtn1, Rwdd1, Sacm1l, Sall3, Samd8, Scai, Scarb2, Sdc4, Sema4a, Sema6d, Senp1, Senp2, Serf2, Sft2d2,
Sh3gl2, Shisa2, Shisa4, Shoc2, Skap1, Ski, Slc13a3, Slc17a3, Slc25a42, Slc2a4, Slc35a2, Slc41a3, Slc43a1, Slc4a11, Slc6a17, Slco5a1, Sltm, Slx9, Smad4, Snca, Snhg16, Snx1, Snx17, Sox6, Spag11a,
Spag11b, Spats2l, Spdl1, Srp14, Srsf11, Stbd1, Stx7, Sumo1, Sv2a, Syncrip, Synj1, Tacr1, Taf12, Tagln2, Taok1, Tardbp, Tbc1d25, Tbc1d2b, Tbl1xr1, Tcf4, Tcim, Tead1, Tesk2, Tet3, Tex14,
Tgfbr2, Tigar, Tm9sf2, Tmcc1, Tmem143, Tmem151b, Tmem178b, Tmem208, Tmem255a, Tmem65, Tmod1, Tpp2, Traip, Trappc11, Trim33, Trim71, Tshz2, Tsnax, Tspan13, Txlng, U2surp, Uba2, Ube2d2a, Ube2d3, Ube2o,
Ube3c, Uchl1, Umod, Unc119b, Usp11, Usp5, Usp6nl, Ust, Utp23, Vamp8, Vangl1, Vasp, Vat1l, Vdac1, Vldlr, Vmn2r-ps11, Wasl, Wdr27, Wdr6, Wipf1, Wnt9b, Xiap, Yipf3, Ylpm1, Ypel3,
Ywhaz, Zbtb11, Zdhhc6, Zdhhc9, Zeb2, Zfand6, Zfp341, Zfp462, Zfp523, Zfp711, Zfp740, Zfp831, Zmat3, Zswim8, Zzz3
